Organism: Homo sapiens
Source: Enrichr library DSigDB
Set type: genes related to a drug: targets, kinase assay hits, perturbation signatures and literature links
Resource: http://tanlab.ucdenver.edu/DSigDB/DSigDBv1.0/

Genes (18):
- NR5A2 (nuclear receptor subfamily 5 group A member 2)
- MDM2 (MDM2 proto-oncogene)
- KCNQ1 (potassium voltage-gated channel subfamily Q member 1)
- NCOA1 (nuclear receptor coactivator 1)
- APOBEC3F (apolipoprotein B mRNA editing enzyme catalytic subunit 3F)
- TDP1 (tyrosyl-DNA phosphodiesterase 1)
- NR3C1 (nuclear receptor subfamily 3 group C member 1)
- JAK2 (Janus kinase 2)
- MDM4 (MDM4 regulator of p53)
- ESR1 (estrogen receptor 1)
- MITF (melanocyte inducing transcription factor)
- TOP2B (DNA topoisomerase II beta)
- ATM (ATM serine/threonine kinase)
- TOP2A (DNA topoisomerase II alpha)
- NR5A1 (nuclear receptor subfamily 5 group A member 1)
- PAX8 (paired box 8)
- AR (androgen receptor)
- NCOA3 (nuclear receptor coactivator 3)

Gene list: teniposide TTD 00011380
